Term: male reproductive system (part 1 of 2)
Species: Homo sapiens
Database: TISSUES (Jensen lab), knowledge channel; confidence from 1 to 5
Description: The internal and external reproductive organs in the male.
Identifier: BTO:0000082
Parent terms: is a reproductive system
Child terms with annotated genes: male reproductive gland (4122); semen (38); internal male genital organ (4151); external male genital organ (50)
Aspect: BrendaTissueOBO

Genes annotated directly: confidence 4, UniProtKB-RC (4214):
A2M, A8K613_HUMAN, AACS, AANAT, AATF, ABCA12, ABCA5, ABCA8, ABCB5, ABCC10, ABCC11, ABCC12, ABCC8, ABHD1, ABHD12, ABHD15, ABHD17A, ABHD2, ABRAXAS1, ABT1, ACACA, ACAD10, ACBD5, ACE, ACE2,
ACKR3, ACOT9, ACP3, ACP4, ACR, ACRV1, ACSBG1, ACSBG2, ACSL1, ACSL4, ACSL6, ACSS1, ACTA1, ACTG2, ACTL6A, ACTL7A, ACTL7B, ACTL8, ACTL9, ACTR1A, ACTR1B, ACTR8, ACTRT1, ACTRT2, ACVR2A,
ACYP1, ADAD1, ADAD2, ADAM11, ADAM18, ADAM2, ADAM20, ADAM21, ADAM28, ADAM29, ADAM30, ADAM32, ADAM33, ADAM7, ADAMTS13, ADAMTSL1, ADAMTSL5, ADARB1, ADCK5, ADCY10, ADCY5, ADCYAP1, ADCYAP1R1, ADD1, ADGB,
ADGRA2, ADGRE5, ADGRF2P, ADGRF4, ADGRG1, ADGRG2, ADH1B, ADH7, ADK, ADNP2, ADO, ADORA3, ADPGK, ADPRM, ADRA1A, ADRA1D, ADRA2A, ADRB2, ADSS1, AFF2, AFF3, AFG2A, AGBL1, AGBL2, AGBL3,
AGBL5, AGFG1, AGPAT3, AGXT2, AHCTF1, AHCY, AHCYL1, AHI1, AHNAK2, AIDA, AIF1, AIG1, AJUBA, AK4, AK7, AK8, AK9, AKAP1, AKAP12, AKAP13, AKAP14, AKAP3, AKAP4, AKAP8, AKNAD1,
AKR1B15, AKR1E2, AKT1, AKT1S1, AKT3, AL117481, ALDH1A2, ALDH1B1, ALDH3A2, ALDH5A1, ALDH9A1, ALDOA, ALG13, ALG5, ALKBH2, ALKBH6, ALKBH7, ALMS1, ALS2CL, AMBRA1, AMHR2, AMOTL1, AMPD2, AMPD3, AMPQ_HUMAN,
ANAPC11, ANAPC4, ANAPC7, ANGEL1, ANHX, ANKAR, ANKEF1, ANKIB1, ANKLE2, ANKMY1, ANKMY2, ANKRD12, ANKRD13A, ANKRD13B, ANKRD20A1, ANKRD23, ANKRD26, ANKRD27, ANKRD28, ANKRD34A, ANKRD37, ANKRD49, ANKRD6, ANKRD7, ANLN,
ANO1, ANO10, ANO4, ANO6, ANP32B, ANTXR1, AOPEP, AP1M2, AP2A2, AP2B1, AP3M1, AP3M2, AP4E1, AP5S1, APLF, APLP2, APMAP, APOA1, APOBEC4, APOL3, APOLD1, APPBP2, AQP5, AQP8, AR,
AREL1, ARFGAP1, ARFGAP2, ARFGAP3, ARFGEF1, ARFIP2, ARG2, ARGLU1, ARHGAP11A, ARHGAP11B, ARHGAP12, ARHGAP19, ARHGAP20, ARHGAP22, ARHGAP27, ARHGAP30, ARHGAP33, ARHGAP36, ARHGAP42, ARHGAP44, ARHGAP45, ARHGAP5, ARHGEF10, ARHGEF12, ARHGEF26,
ARHGEF3, ARHGEF39, ARHGEF40, ARHGEF6, ARHGEF7, ARID2, ARID3B, ARID4B, ARID5B, ARIH2OS, ARL1, ARL13A, ARL15, ARL4C, ARL6, ARL8B, ARMC10, ARMC12, ARMC3, ARMCX3, ARMCX4, ARMH4, ARNT, ARPC4, ARPC4-TTLL3,
ARPP21, ARRB2, ARRDC4, ARSA, ARSB, ARSD, ARSK, ART3, ART5, ARV1, ASAH1, ASAP3, ASB14, ASB17, ASB5, ASB7, ASB9, ASCC3, ASF1B, ASIC3, ASMTL, ASNS, ASPG, ASPSCR1, ASRGL1,
ASXL1, ASXL2, ASXL3, ASZ1, ATAD2, ATE1, ATF7IP2, ATG10, ATG16L1, ATG4A, ATG4B, ATG4C, ATG7, ATG9A, ATIC, ATL2, ATL3, ATP10A, ATP11B, ATP11C, ATP1A4, ATP1B1, ATP2C2, ATP5F1A, ATP5IF1,
ATP5MK, ATP5PO, ATP6AP1, ATP6AP2, ATP6V0A1, ATP6V1E2, ATP8A2, ATP8B2, ATP8B3, ATP9B, ATPAF1, ATPSCKMT, ATRIP, ATXN2L, ATXN7, AUH, AURKAIP1, AURKC, AZGP1, AZIN2, B2R5R8_HUMAN, B2RA73_HUMAN, B3GALNT2, B3GLCT, B3GNT2,
B4DIM8_HUMAN, B4DLE8_HUMAN, B4GALNT2, B4GALNT3, B4GALT1, BAG2, BAG3, BAGE5, BAHD1, BANF2, BAP1, BARHL1, BAZ1A, BAZ2A, BAZ2B, BBC3, BBIP1, BBOF1, BBS4, BBS5, BBX, BCAP29, BCAR1, BCAR3, BCKDHB,
BCL2, BCL2L13, BCL9L, BCLAF1, BDKRB2, BDP1, BIRC2, BIRC8, BLOC1S3, BLTP1, BLTP2, BLVRA, BLZF1, BMP2K, BMP8B, BMPR1A, BMPR1B, BMX, BOD1, BOD1L1, BOD1L2, BOLL, BPIFA3, BPIFB1, BPIFB2,
BPNT2, BRAF, BRAP, BRAT1, BRCA1, BRD4, BRD8, BRDT, BRF1, BRME1, BRMS1, BRS3, BRSK1, BSPH1, BSPRY, BTBD1, BTBD6, BTBD7, BTBD9, BTG4, BTRC, BUB1, BUB3, C10orf90, C11orf52,
C16orf46, C16orf78, C18orf32, C18orf54, C19orf18, C1orf159, C1orf198, C1orf56, C1QTNF6, C1QTNF7, C1QTNF9, C1QTNF9B, C20orf141, C2CD2, C2CD3, C2orf66, C2orf69, C3orf38, C5orf46, C9orf57, C9orf72, C9orf78, CAB39, CABIN1, CABLES1,
CABS1, CABYR, CACHD1, CACNA1H, CACUL1, CACYBP, CADPS2, CALCOCO1, CALHM6, CALML4, CALR3, CAMK2B, CAMP_HUMAN, CAMSAP1, CAMSAP3, CAND1, CAND2, CAP2, CAPG, CAPN11, CAPS2, CAPSL, CAPZA3, CARF, CARHSP1,
CARS1, CASC3, CASKIN2, CASP1, CASP4, CAST, CATSPER1, CATSPER2, CATSPERD, CATSPERE, CATSPERG, CBFA2T2, CBLB, CBLL1, CBLL2, CBY2, CC2D1B, CCAR2, CCDC110, CCDC116, CCDC126, CCDC13, CCDC136, CCDC14, CCDC146,
CCDC180, CCDC181, CCDC38, CCDC39, CCDC40, CCDC59, CCDC6, CCDC62, CCDC70, CCDC81, CCDC86, CCDC87, CCDC88A, CCDC90B, CCDC91, CCDC92, CCDC93, CCDC9B, CCIN, CCL11, CCL13, CCNA1, CCNB2, CCNB3, CCNG1,
CCNI, CCNL1, CCNL2, CCNY, CCNYL1, CCP110, CCRL2, CCT2, CCT5, CCT6B, CCZ1, CCZ1B, CD2BP2, CD300LG, CD44, CD46, CD52, CD84, CD86, CDADC1, CDC123, CDC14B, CDC20, CDC25B, CDC25C,
CDC42BPA, CDC42EP3, CDC42EP4, CDC50A, CDC50CP, CDC7, CDCA2, CDCA3, CDH12, CDH13, CDH2, CDH24, CDH3, CDHR1, CDIP1, CDIPT, CDK10, CDK12, CDK14, CDK15, CDK16, CDK17, CDK19, CDK2AP1, CDK5,
CDK5RAP2, CDK8, CDKAL1, CDKL3, CDKN2AIP, CDNF, CDR2, CDY1, CDY1B, CDY2A, CDY2B, CDYL, CEACAM19, CEACAM21, CEBPZ, CELA2A, CELA3A, CELF1, CEND1, CENPC, CENPI, CENPP, CENPU, CEP104, CEP112,
CEP120, CEP128, CEP135, CEP152, CEP164, CEP170, CEP19, CEP192, CEP290, CEP43, CEP44, CEP70, CEP76, CEP85, CEP85L, CEP95, CEP97, CERS3, CES2, CETN1, CETN3, CFAP221, CFAP263, CFAP43, CFAP45,
CFAP46, CFAP52, CFAP53, CFAP54, CFAP58, CFAP65, CFAP70, CFAP74, CFAP91, CFD, CFH, CFL1, CGAS, CGGBP1, CGREF1, CHCHD4, CHD1L, CHD5, CHDH, CHEK1, CHFR, CHIC1, CHKA, CHMP4A, CHMP4B,
CHMP7, CHPF, CHPT1, CHST9, CHTF8, CHURC1-FNTB, CIAPIN1, CIB4, CILP, CIMAP1A, CIMAP3, CIMIP2A, CIP2A, CIPC, CIRSR, CIZ1, CKAP2, CKAP2L, CKS1B, CLASP1, CLASP2, CLCN2, CLCN3, CLDN12, CLDN14,
CLDN5, CLDND2, CLEC10A, CLEC12B, CLEC1B, CLEC2D, CLEC4M, CLGN, CLMN, CLN3, CLPB, CLPSL1, CLPX, CLTC, CLTCL1, CLU, CLUH, CMPK2, CMTM1, CMTM2, CMTM6, CMTR1, CMTR2, CNBD2, CNEP1R1,
CNKSR2, CNN1, CNNM1, CNNM3, CNOT1, CNOT10, CNOT12, CNOT2, CNOT4, CNOT6L, CNOT7, CNOT8, CNOT9, CNST, CNTD1, CNTN3, CNTN4, CNTROB, COA6, COA7, COBL, COG2, COG4, COG5, COL13A1,
COL17A1, COL23A1, COL6A5, COL9A2, COMMD4, COP1, COPB1, COPB2, COPE, COPS7B, COQ9, COTL1, COX17, COX20, COX6A1, COX6B2, COX7A2L, COXFA4L3, CPD, CPEB3, CPLANE1, CPNE4, CPOX, CPS1, CPSF2,
CPXCR1, CPXM2, CRAMP1, CRCP, CREB1, CREBRF, CREM, CRISP2, CRISPLD1, CRISPLD2, CRY1, CRY2, CRYBG3, CRYGB, CRYGD, CRYZ, CRYZL1, CS, CSE1L, CSMD3, CSNK1A1L, CSNK1G2, CSNK1G3, CSPP1, CSRP3,
CST6, CST8, CST9L, CSTF1, CSTF2T, CSTF3, CSTL1, CT83, CTAGE1, CTAGE4, CTAGE8, CTCFL, CTNNA1, CTNNA2, CTNNBL1, CTNND1, CTNS, CTPS1, CTPS2, CTRB2, CTSF, CTSL, CTSS, CTSZ, CTTN,
CUL2, CUL3, CUL4B, CUL5, CUL7, CUL9, CWC22, CWF19L2, CXCL10, CXCL16, CXCR3, CXorf66, CXXC1, CYB561, CYB5B, CYB5R1, CYB5R2, CYB5R3, CYB5R4, CYLC1, CYLC2, CYP11A1, CYP27C1, CYP39A1, CYP4F22,
CYS1, CYTH1, CYTH2, CYTIP, DAGLB, DALRD3, DAOA, DAP3, DARS2, DAW1, DAZ1, DAZ2, DAZ3, DAZ4, DAZAP1, DAZAP2, DAZL, DBF4, DBN1, DCAF1, DCAF11, DCAF12, DCAF13, DCAF15, DCAF16,
DCAF4, DCAF6, DCBLD2, DCDC1, DCP1B, DCST1, DCST2, DCTD, DCTN4, DCXR, DDAH1, DDHD1, DDHD2, DDI1, DDI2, DDIAS, DDX10, DDX11, DDX19B, DDX20, DDX24, DDX25, DDX28, DDX3Y, DDX4,
DDX43, DDX52, DDX53, DDX55, DECR2, DEDD, DEFB105A, DEFB105B, DEFB106A, DEFB106B, DEFB107A, DEFB107B, DEFB108B, DEFB118, DEFB119, DEFB121, DEFB123, DEFB124, DEFB125, DEFB126, DEFB127, DEFB128, DEFB129, DEFB132, DEK,
DENND1B, DENND2B, DENND2C, DENND5B, DENND6A, DENND6B, DEPDC5, DEPDC7, DERL3, DEUP1, DGAT2, DGCR8, DGKD, DGKE, DGKH, DHCR24, DHCR7, DHDDS, DHODH, DHRS1, DHRSX, DHX15, DHX29, DHX32, DHX33,
DHX36, DHX40, DHX57, DIAPH3, DIDO1, DIO2, DIPK1C, DIPK2A, DIS3, DIS3L2, DISP1, DKK2, DKKL1, DLEC1, DLGAP1, DLGAP2, DLX3, DLX4, DMAC1, DMAC2, DMC1, DMD, DMPK, DMRT1, DMRT2,
DMRT3, DMRTA1, DMRTA2, DMRTB1, DMRTC1, DMRTC2, DMTF1, DNAAF1, DNAAF11, DNAAF19, DNAAF3, DNAAF6, DNAH1, DNAH10, DNAH11, DNAH17, DNAH2, DNAH3, DNAH5, DNAH7, DNAH8, DNAI1, DNAI2, DNAI4, DNAJA1,
DNAJA4, DNAJB1, DNAJB12, DNAJB13, DNAJB14, DNAJB6, DNAJB8, DNAJC10, DNAJC15, DNAJC16, DNAJC25, DNAJC27, DNAJC5B, DNAJC5G, DNAL4, DNHD1, DNLZ, DNMT3A, DNMT3B, DNTT, DNTTIP2, DOCK11, DOCK8, DONSON, DPEP2,
DPEP3, DPP4, DPP8, DPPA3, DPPA4, DPT, DPY19L1, DPY19L2, DPY19L3, DPYSL2, DR1, DRC1, DRC11, DRC4, DRC7, DRC8, DRC9, DRG1, DSC1, DSC3, DSE, DSG1, DSG4, DSN1, DSP,
DSTN, DTL, DUOXA1, DUSP1, DUSP10, DUSP15, DUSP19, DUSP28, DUSP4, DUSP6, DUSP7, DYM, DYNC1I2, DYNC1LI2, DYNC2H1, DYNC2LI1, DYNLRB1, DYNLRB2, DYNLT1, DYRK1B, DYRK4, DZANK1, DZIP1, DZIP1L, DZIP3,
E2F7, E2F8, E9PME8_HUMAN, EARS2, EBF1, EBPL, ECD, ECHDC1, ECM1, ECM2, ECT2, EDC4, EDDM3A, EDDM3B, EDEM1, EDEM3, EDNRA, EDNRB, EDRF1, EEF1AKMT1, EEF1E1, EEF1G, EFCAB10, EFCAB12, EFCAB13,
EFCAB3, EFCAB5, EFCAB6, EFHB, EFHC2, EFHD2, EFNB3, EFR3A, EGFLAM, EGLN2, EGR1, EGR2, EGR3, EHMT1, EID3, EIF2AK3, EIF2AK4, EIF2B3, EIF2B4, EIF2S3B, EIF3A, EIF3L, EIF4B, EIF4E, EIF4ENIF1,
EIF4G3, EIF5, EIF5A, EIF5AL1, EIF5B, ELAVL2, ELL2, ELMO1, ELMO2, ELMOD2, ELOA2, ELOVL2, ELOVL5, ELOVL7, ELP2, ELP4, EMC1, EMC10, EMILIN3, EML3, EML5, EML6, EMSY, ENAH, ENDOV,
ENGASE, ENKUR, ENOX1, ENPP2, ENPP3, ENPP6, ENSA, EP400, EPB41L5, EPC1, EPC2, EPHA10, EPHA6, EPHX1, EPHX2, EPPIN, EPPIN-WFDC6, EPPK1, EPRS1, EPS8, EPS8L2, EQTN, ERAP1, ERCC2, ERCC6L2,
ERFE, ERG, ERGIC1, ERGIC2, ERI1, ERI2, ERLIN2, ERLN, ERMARD, ERMP1, ERN1, ERO1B, ERP29, ERRFI1, ERVW-1, ESCO2, ESPN, ESR2, ESRRB, ESYT3, ETAA1, ETF1, ETFBKMT, ETNK2, ETV2,
ETV5, ETV6, EXD1, EXO1, EXOC1, EXOC3, EXOC3L2, EXOC4, EXTL3, EYA4, EZH2, F3, F8WCA3_HUMAN, FAF1, FAHD2B, FAIM, FAM107B, FAM111A, FAM131A, FAM133B, FAM13B, FAM162A, FAM163A, FAM170A, FAM184A,
FAM186B, FAM187B, FAM194C, FAM209A, FAM209B, FAM20A, FAM220A, FAM241B, FAM24B, FAM53A, FAM76B, FAM81B, FAM8A1, FAM9B, FAM9C, FANCB, FANCE, FANCM, FANK1, FAR2, FARP2, FARSA, FARSB, FASTK, FAT2,
FATE1, FBF1, FBH1, FBLIM1, FBXL19, FBXL22, FBXL5, FBXL7, FBXO11, FBXO15, FBXO21, FBXO24, FBXO31, FBXO33, FBXO38, FBXO4, FBXO7, FBXO9, FBXW5, FCER1A, FCGR2A, FDXR, FECH, FEM1C, FER,
FEZ2, FEZF1, FGD4, FGD5, FGF22, FGF8, FGF9, FGFR1, FHL1, FHL5, FHOD1, FHOD3, FIGNL1, FIMP1, FIP1L1, FITM2, FKBP15, FKBP5, FLACC1, FLG, FLT3, FLYWCH1, FMNL3, FMO5, FMR1NB,
FNBP4, FNDC1, FNDC3A, FNDC3B, FNDC7, FNDC8, FNTB, FOLH1, FOXA1, FOXD4, FOXD4L1, FOXJ1, FOXM1, FOXP1, FRAT1, FREM1, FRK, FRMD1, FRMD4B, FRMD8, FRMPD1, FRYL, FSAF1, FSCB, FSCN1,
FSCN3, FSD1, FSHR, FTHL17, FTL, FUT4, FXR1, FXYD1, FYTTD1, G3BP1, GAA, GAB1, GABARAPL2, GABPB1, GABRB3, GAD1, GADL1, GAL3ST4, GALC, GALE, GALNT7, GALNTL5, GAPDHS, GAPT, GAPVD1,
GAREM1, GARIN2, GARIN3, GARIN4, GARNL3, GART, GAS1, GASK1A, GASK1B, GBE1, GBP2, GBP3, GBP4, GCC2, GCLC, GCNA, GCNT2, GCNT7, GDAP1, GDF6, GDF7, GDPD5, GEM, GEMIN4, GET4,
GFI1, GGA1, GGA3, GGN, GGPS1, GIGYF2, GIMAP2, GIMAP7, GINM1, GIPC2, GJA9, GK, GK2, GKAP1, GLB1, GLCCI1, GLE1, GLG1, GLIPR1L1, GLIPR1L2, GLIPR2, GLIS3, GLRX2, GLRX5, GLT8D2,
GLUD2, GLUL, GLYR1, GMCL1, GMEB2, GML, GMPS, GNA11, GNA12, GNA13, GNA15, GNAI2, GNAL, GNAQ, GNG11, GNG5, GNPDA1, GNPTG, GNRHR, GNRHR2, GNS, GOLGA1, GOLGA5, GOLGA6A, GOLGA8F,
GOLGA8G, GOLPH3, GORAB, GORASP2, GOSR1, GOT1, GOT1L1, GPAA1, GPAT2, GPAT3, GPATCH11, GPATCH8, GPBP1, GPBP1L1, GPC5, GPCPD1, GPD2, GPHN, GPI, GPN1, GPR135, GPR137, GPR157, GPR18, GPR87,
GPRC5B, GPRC5D, GPRIN1, GPS1, GPS2, GPX2, GPX4, GPX5, GRAMD1C, GRB10, GRB14, GRB7, GRHL3, GRHPR, GRID1, GRINA, GRIPAP1, GRK2, GRK4, GRK5, GRM1, GRPEL1, GRSF1, GSC, GSG1,
GSK3A, GSN, GSTCD, GSTM1, GSTM2, GSTM3, GSTM4, GSTO2, GTF2A1L, GTF2B, GTF2H2C, GTF2H3, GTF2IRD2, GTF3C4, GTPBP2, GTPBP4, GTSF1, GUCA1A, GXYLT1, H1-7, H2AC1, H2BC1, H2BW1, H3-3A, H3-3B,
H3-4, H3-5, H3BM72_HUMAN, H3BT92_HUMAN, H3C1, H3C10, H3C11, H3C12, H3C2, H3C3, H3C4, H3C6, H3C7, H3C8, H6PD, HACD2, HACE1, HACL1, HADHA, HARBI1, HARS1, HAS3, HASPIN, HAT1, HAUS1,
HAUS6, HAUS7, HBP1, HCCS, HCFC2, HDAC11, HDAC2, HDAC4, HDAC5, HDHD2, HDHD5, HEATR9, HECTD1, HECTD3, HELLS, HENMT1, HERPUD1, HERPUD2, HEXIM2, HEY2, HGD, HHAT, HHIP, HIBADH, HIBCH,
HIC2, HID1, HINFP, HINT1, HIPK1, HIPK2, HIPK4, HK2, HLF, HLTF, HM13, HMCN2, HMGB1, HMGB4, HMGCL, HMOX1, HMX2, HNMT, HNRNPAB, HOMEZ, HOOK1, HORMAD1, HORMAD2, HOXB13, HOXB4,
HP1BP3, HPD, HPGD, HPS4, HPSE2, HRG, HS2ST1, HS3ST1, HSD11B1, HSD17B2, HSD17B3, HSD17B6, HSD3B7, HSDL2, HSF2BP, HSF5, HSFX1, HSFX2, HSFY1, HSFY2, HSP90AB1, HSPA13, HSPA14, HSPA4L, HSPB7,
HSPB9, HSPBAP1, HSPH1, HTR2A, HTR7, HVCN1, HYCC1, HYCC2, HYDIN, HYLS1, HYPK, ICE2, IDE, IDH2, IFFO1, IFIT1, IFIT3, IFNGR1, IFT122, IFT172, IFT43, IFT54, IFT56, IFT57, IFT70A,
IFT74, IFT80, IFT88, IGFBP7, IGFBPL1, IGFN1, IGLL1, IGSF1, IGSF10, IGSF11, IHH, IHO1, IKBIP, IKBKB, IKZF2, IL11, IL12RB1, IL13RA2, IL15, IL16, IL17RD, IL17RE, IL1RAPL1, IL20, IL25,
IL37, IL4I1, IL4R, IL7R, ILDR1, ILKAP, IMP3, IMP4, IMPACT, INCA1, INCENP, ING1, INHA, INHBA, INO80, INO80D, INPP4A, INPP4B, INPP5F, INSL3, INSL6, INTS1, INTS13, INTS2, INTS3,
INTS6, INTS7, INTS8, IPO11, IPO13, IPO5, IPO7, IPO8, IPPK, IQCE, IQCN, IQGAP2, IQUB, IRAG2, IRF2BP1, IRGC, IRX4, ISG15, ISG20L2, ISL1, IST1, ISY1, ISY1-RAB43, ISYNA1, ITGA3,
ITGA4, ITGAV, ITGB3BP, ITPRID2, ITPRIP, ITPRIPL1, IVD, IVNS1ABP, IWS1, IZUMO1, IZUMO2, IZUMO4, J3QL51_HUMAN, JAG1, JAKMIP1, JAKMIP3, JARID2, JAZF1, JHY, JPT1, JPT2, JRKL, JUN, KALRN, KANK1,
KANSL1, KANSL1L, KANSL3, KASH5, KAT2A, KAT5, KAT7, KATNAL2, KATNBL1, KAZN, KCMF1, KCND1, KCNE1, KCNIP1, KCNJ13, KCNK6, KCNMA1, KCNMB2, KCNN4, KCNT1, KCTD12, KCTD17, KCTD18, KCTD19, KCTD3,
KCTD7, KCTD9, KDELR2, KDM1A, KDM2A, KDM2B, KDM3A, KDM4B, KDM4C, KDM4D, KDM5A, KEL, KGD4, KHDC3L, KHDRBS3, KIAA0319L, KIAA0586, KIAA1549, KIAA2013, KIDINS220, KIF18A, KIF18B, KIF1C, KIF20B, KIF21A,
KIF22, KIF24, KIF26A, KIF27, KIF2A, KIF2B, KIF2C, KIF3A, KIF3B, KIF4A, KIF6, KIF9, KIFAP3, KIFC3, KIN, KLC1, KLC2, KLC4, KLF17, KLF5, KLF7, KLHDC10, KLHDC3, KLHL10, KLHL12,
KLHL13, KLHL15, KLHL25, KLHL7, KLK11, KLK2, KLK3, KLK6, KLK7, KLRK1, KMT2C, KMT5A, KMT5B, KNL1, KNSTRN, KNTC1, KPNA1, KPNA2, KPNA3, KPNA4, KPNA5, KPNB1, KRAS, KRCC1, KREMEN2,
KRR1, KRT10, KRT10-AS1, KRT23, KRT33A, KRT72, KRT8, KRT80, KRTAP21-3, KRTAP5-9, KRTAP6-2, KRTCAP2, KRTDAP, KSR2, KTN1, L3HYPDH, L3MBTL4, LAMB4, LAMP1, LAMP3, LAMP5, LANCL1, LANCL2, LARP1B, LARP7,
LARS2, LATS2, LBX1, LCA5, LCMT1, LCP1, LCP2, LDHAL6B, LDHC, LDLRAD3, LDLRAD4, LEF1, LEMD1, LEMD3, LEPROT, LETM1, LETM2, LGALS8, LGI4, LHX8, LHX9, LIAS, LIAT1, LIG3, LIG4,
LIMS1, LIMS3, LIMS4, LIN7A, LIN7B, LIN9, LINC02903, LINC02912, LIPE, LIPJ, LLGL2, LMBR1L, LMBRD2, LMF1, LMLN, LMNTD1, LNX1, LOC440335, LORICRIN, LOXHD1, LOXL4, LPAR1, LPAR3, LPAR6, LPCAT4,
LPGAT1, LPIN1, LRAT, LRCH3, LRFN4, LRGUK, LRIT1, LRP10, LRPPRC, LRRC19, LRRC37A, LRRC37A3, LRRC37B, LRRC3B, LRRC41, LRRC46, LRRC52, LRRC55, LRRC8B, LRRCC1, LRRFIP2, LRRK2, LRRN1, LRTM2, LRTOMT,
LRWD1, LSG1, LSM14A, LSM14B, LSMEM1, LSR, LTF, LTN1, LUM, LUZP1, LUZP4, LY86, LYAR, LYPD4, LYPD6, LYPLA1, LYPLA2, LYRM2, LYSMD3, LYZL1, LYZL2, LYZL4, LYZL6, LZTFL1, LZTS2,
M1AP, MACROD2, MAD1L1, MAD2L1, MADD, MAEL, MAGEA1, MAGEA11, MAGEA3, MAGEB18, MAGED1, MAGED2, MAGEE1, MAGEH1, MAK, MAK16, MALT1, MAMDC2, MAMDC4, MAMLD1, MAMSTR, MAN1A1, MAN1B1, MAN2A2, MAN2C1,
MANEAL, MANSC1, MAP10, MAP1LC3B, MAP1S, MAP2K4, MAP2K7, MAP3K12, MAP3K13, MAP3K15, MAP3K2, MAP4K3, MAP4K4, MAP4K5, MAP7D2, MAP7D3, MAPK15, MAPKBP1, MARCHF10, MARCHF7, MARCHF8, MARF1, MARVELD3, MAST2, MAT2A,
MATK, MATN2, MATR3, MAU2, MB21D2, MBD1, MBD2, MBD4, MBD6, MBNL1, MBNL3, MBOAT1, MBOAT2, MBTPS1, MCAT, MCCC2, MCF2, MCM10, MCM3, MCM4, MCM8, MCMDC2, MCPH1, MCU, MDH1B,
MDM4, MDN1, ME1, MEA1, MED1, MED20, MED22, MED23, MED25, MED29, MED31, MED4, MED6, MED8, MEF2B, MEF2D, MEGF11, MEIS2, MEIS3, MELK, MEMO1, MEP1B, METTL13, METTL15, METTL23,
METTL2B, METTL4, MEX3B, MFAP3, MFAP3L, MFN1, MFN2, MFSD1, MFSD2A, MFSD6L, MFSD8, MGAT4C, MGST1, MIA2, MIB2, MICAL1, MICAL2, MICAL3, MICU2, MIEF1, MIER1, MIER3, MINDY1, MINDY3, MIOS,
MIP, MIS18A, MIS18BP1, MITD1, MKLN1, MKRN1, MLF1, MLF2, MLL4_HUMAN, MLLT10, MLLT3, MLLT6, MLST8, MMP2, MMP28, MMS22L, MMUT, MNS1, MOB2, MOB3B, MOGS, MOK, MON2, MORC1, MORC2,
MORC4, MORF4L1, MOSPD2, MOV10, MOV10L1, MPI, MPLKIP, MPP7, MR1, MRAS, MRGPRX3, MRM1, MROH7, MRPL33, MRPL36, MRPL51, MRPS18A, MRPS31, MRPS5, MRRF, MRTFA, MRTFB, MRTO4, MS4A14, MS4A6E,
MSH2, MSH4, MSMO1, MSMP, MSR1, MSTO1, MT1H, MTA3, MTBP, MTCH1, MTCL1, MTDH, MTFR1, MTFR2, MTG2, MTHFD1L, MTHFD2L, MTM1, MTMR2, MTMR6, MTMR9, MTNAP1, MTPAP, MTR, MTREX,
MTRFR, MTSS1, MTUS1, MTX1, MTX2, MUC19, MUC4, MUC6, MXD3, MYB, MYBBP1A, MYC, MYEF2, MYL12A, MYL2, MYL5, MYLK, MYNN, MYO18A, MYO18B, MYO1D, MYO7A, MYO7B, MYO9A, MYOCD
